Organism: Homo sapiens
Source: Harmonizome dataset DISEASES Text-mining Gene-Disease Association Evidence Scores
Set type: disease
Association: gene-disease associations from automated text-mining of biomedical literature
Measurement: association by text-mining

Genes (27):
- ANTXR2 (ANTXR cell adhesion molecule 2)
- ANTXR1 (ANTXR cell adhesion molecule 1)
- CLEC3B (C-type lectin domain family 3 member B)
- NCF2 (neutrophil cytosolic factor 2)
- CKAP2 (cytoskeleton associated protein 2)
- NCF1C (neutrophil cytosolic factor 1C (pseudogene))
- NCF4 (neutrophil cytosolic factor 4)
- NCF1 (neutrophil cytosolic factor 1)
- DCLK3 (doublecortin like kinase 3)
- TIPARP (TCDD inducible poly(ADP-ribose) polymerase)
- HGS (hepatocyte growth factor-regulated tyrosine kinase substrate)
- MAP2K3 (mitogen-activated protein kinase kinase 3)
- CYBB (cytochrome b-245 beta chain)
- PLA2G10 (phospholipase A2 group X)
- PRDX1 (peroxiredoxin 1)
- TLR9 (toll like receptor 9)
- DUOX1 (dual oxidase 1)
- DUOX2 (dual oxidase 2)
- PLA2G2A (phospholipase A2 group IIA)
- CYBA (cytochrome b-245 alpha chain)
- LAMP1 (lysosome associated membrane protein 1)
- IL4 (interleukin 4)
- IL17A (interleukin 17A)
- FUT4 (fucosyltransferase 4)
- IL1B (interleukin 1 beta)
- TFRC (transferrin receptor)
- TLR2 (toll like receptor 2)

Gene list: inhalation anthrax
An anthrax disease that results_in infection located_in lung lymph nodes brought on by breathing in the spores of the bacteria Bacillus anthracis. The first symptoms of inhalation anthrax are like cold or flu symptoms and can include a sore throat, mild fever and muscle aches. Later symptoms include cough, chest discomfort, shortness of breath, tiredness and muscle aches. (Human Disease Ontology, DOID_0050160)
